Organism: Homo sapiens
Source: miEAA, NPInter precursor

microRNAs (1):
- hsa-mir-210

microRNA set: hsa-miR-6720-3p
